# vocalization behavior (GO:0071625)

Organism: Homo sapiens
Source: miEAA, GO Annotations indirect mature

microRNAs (243):
hsa-let-7e-5p hsa-miR-122-5p hsa-miR-1227-3p hsa-miR-1237-3p hsa-miR-124-3p hsa-miR-1243 hsa-miR-1248 hsa-miR-1249-5p hsa-miR-1250-3p hsa-miR-125a-3p hsa-miR-1275 hsa-miR-1277-5p hsa-miR-128-1-5p hsa-miR-128-2-5p hsa-miR-1282 hsa-miR-1304-5p hsa-miR-1307-3p hsa-miR-130a-5p hsa-miR-130b-5p hsa-miR-1321 hsa-miR-1324 hsa-miR-139-3p hsa-miR-140-3p hsa-miR-1470 hsa-miR-148b-3p
hsa-miR-149-3p hsa-miR-153-5p hsa-miR-1537-5p hsa-miR-155-5p hsa-miR-16-5p hsa-miR-1827 hsa-miR-185-5p hsa-miR-190a-3p hsa-miR-1910-3p hsa-miR-1914-3p hsa-miR-1915-5p hsa-miR-192-3p hsa-miR-193b-3p hsa-miR-196a-5p hsa-miR-200b-3p hsa-miR-200c-3p hsa-miR-203b-5p hsa-miR-218-5p hsa-miR-223-5p hsa-miR-23a-3p hsa-miR-23b-3p hsa-miR-23c hsa-miR-2467-3p hsa-miR-26b-5p hsa-miR-297
hsa-miR-299-3p hsa-miR-302a-5p hsa-miR-3127-3p hsa-miR-3127-5p hsa-miR-3165 hsa-miR-3184-5p hsa-miR-323a-3p hsa-miR-335-5p hsa-miR-34a-5p hsa-miR-34c-5p hsa-miR-363-5p hsa-miR-3654 hsa-miR-3659 hsa-miR-3664-3p hsa-miR-3667-3p hsa-miR-3688-5p hsa-miR-3691-5p hsa-miR-374b-5p hsa-miR-376b-5p hsa-miR-376c-5p hsa-miR-377-5p hsa-miR-3929 hsa-miR-3940-3p hsa-miR-412-3p hsa-miR-423-5p
hsa-miR-4252 hsa-miR-4257 hsa-miR-4271 hsa-miR-429 hsa-miR-4306 hsa-miR-4320 hsa-miR-4428 hsa-miR-4433a-3p hsa-miR-4433a-5p hsa-miR-4433b-5p hsa-miR-4444 hsa-miR-4469 hsa-miR-4478 hsa-miR-4491 hsa-miR-449a hsa-miR-449b-5p hsa-miR-4506 hsa-miR-4510 hsa-miR-4525 hsa-miR-4533 hsa-miR-455-3p hsa-miR-4644 hsa-miR-4646-3p hsa-miR-4649-3p hsa-miR-4651
hsa-miR-4657 hsa-miR-4658 hsa-miR-4665-5p hsa-miR-4666b hsa-miR-4667-3p hsa-miR-4693-3p hsa-miR-4695-5p hsa-miR-4711-3p hsa-miR-4722-5p hsa-miR-4723-5p hsa-miR-4725-3p hsa-miR-4728-5p hsa-miR-4739 hsa-miR-4743-5p hsa-miR-4747-5p hsa-miR-4752 hsa-miR-4753-3p hsa-miR-4756-5p hsa-miR-4768-3p hsa-miR-4768-5p hsa-miR-4786-5p hsa-miR-4793-3p hsa-miR-4795-5p hsa-miR-4797-5p hsa-miR-485-5p
hsa-miR-498-5p hsa-miR-5000-5p hsa-miR-5003-3p hsa-miR-501-3p hsa-miR-5010-5p hsa-miR-5011-3p hsa-miR-5011-5p hsa-miR-502-3p hsa-miR-505-5p hsa-miR-508-5p hsa-miR-510-5p hsa-miR-511-3p hsa-miR-512-5p hsa-miR-5189-3p hsa-miR-5192 hsa-miR-5194 hsa-miR-5196-5p hsa-miR-520a-5p hsa-miR-525-5p hsa-miR-548ac hsa-miR-548as-3p hsa-miR-548au-3p hsa-miR-548bb-3p hsa-miR-548d-3p hsa-miR-548h-3p
hsa-miR-548u hsa-miR-548z hsa-miR-550b-3p hsa-miR-552-3p hsa-miR-5580-3p hsa-miR-567 hsa-miR-5680 hsa-miR-5690 hsa-miR-5693 hsa-miR-5698 hsa-miR-5707 hsa-miR-571 hsa-miR-574-5p hsa-miR-6077 hsa-miR-6079 hsa-miR-608 hsa-miR-6083 hsa-miR-6086 hsa-miR-6127 hsa-miR-6128 hsa-miR-6129 hsa-miR-6130 hsa-miR-6133 hsa-miR-615-3p hsa-miR-616-5p
hsa-miR-625-5p hsa-miR-6499-3p hsa-miR-6501-3p hsa-miR-6504-3p hsa-miR-6507-5p hsa-miR-6511a-5p hsa-miR-6512-3p hsa-miR-6516-5p hsa-miR-655-5p hsa-miR-665 hsa-miR-6716-5p hsa-miR-6718-5p hsa-miR-6720-5p hsa-miR-6731-5p hsa-miR-6734-5p hsa-miR-6738-5p hsa-miR-6745 hsa-miR-6756-3p hsa-miR-6758-3p hsa-miR-6760-5p hsa-miR-6780b-5p hsa-miR-6781-5p hsa-miR-6782-5p hsa-miR-6785-5p hsa-miR-6790-5p
hsa-miR-6797-5p hsa-miR-6798-5p hsa-miR-6807-5p hsa-miR-6808-5p hsa-miR-6809-3p hsa-miR-6817-3p hsa-miR-6818-5p hsa-miR-6831-3p hsa-miR-6833-3p hsa-miR-6843-3p hsa-miR-6848-3p hsa-miR-6849-3p hsa-miR-6867-5p hsa-miR-6870-5p hsa-miR-6873-3p hsa-miR-6873-5p hsa-miR-6880-5p hsa-miR-6883-5p hsa-miR-6884-5p hsa-miR-6893-5p hsa-miR-7-1-3p hsa-miR-7-2-3p hsa-miR-7-5p hsa-miR-7110-3p hsa-miR-7111-5p
hsa-miR-7114-5p hsa-miR-7160-5p hsa-miR-7161-5p hsa-miR-766-3p hsa-miR-769-5p hsa-miR-7703 hsa-miR-8056 hsa-miR-8066 hsa-miR-8071 hsa-miR-8085 hsa-miR-8087 hsa-miR-877-3p hsa-miR-891a-3p hsa-miR-92a-3p hsa-miR-940 hsa-miR-942-5p hsa-miR-9500 hsa-miR-99b-5p
